microRNA set: TBC1D16
Species: Homo sapiens
Database: miEAA, miRTarBase mature

microRNAs (20):
hsa-miR-1226-3p, hsa-miR-1236-3p, hsa-miR-1250-3p, hsa-miR-150-5p, hsa-miR-186-3p, hsa-miR-210-3p, hsa-miR-26a-5p, hsa-miR-302b-5p, hsa-miR-302d-5p, hsa-miR-4446-5p, hsa-miR-4666b, hsa-miR-4691-5p, hsa-miR-505-5p, hsa-miR-553, hsa-miR-574-5p, hsa-miR-6792-3p, hsa-miR-6867-5p, hsa-miR-6872-3p, hsa-miR-877-3p, hsa-miR-933
